# ZNF414 (zinc finger protein 414)

Organism: Homo sapiens
Source: ChEA3 tissue library, all tissues
Content: genes co-expressed with the factor in samples of this tissue

Co-expressed genes (300):
KLLN, RP11-38O23.4, CHST5, RP11-354K4.1, AC067940.1, PLEKHA3, SHOX, RPSAP48, RNF150, BTN3A2, SLC60A2P1, RP11-113I24.1, MYO10, RAB12, TNFSF13B, NABP1, MARCKSL1P2, PDGFA, HTATSF1P1, RPS6KA6, MARVELD2, EMX2, RP11-628J14.1, KCNJ2, MTHFD2P1,
USP27X, PCDHB1, ZNF688, MORC2, BROX, NOG, SLITRK5, RP11-93O17.2, HS3ST1, ZNF557, SLC25A48, DAW1, FAM124A, MAGED4, C12orf57, AC073055.2, BPNT1, PTGIR, GBP1P1, PLD5, LPIN3, GPR85, NTNG1, PGBD4, PCDHA5,
SULT1A1, RP11-694O4.1, BMPR1B, NEUROD2, GPR35, Z97634.3, AC006509.7, RP1-34L19.1, SCAND2P, SPATA4, IRF2BPL, RP11-358L22.2, CPEB1, FOXP1, KCNJ3, CNNM2, DBP, HMGN1P14, BTBD7P1, LRRC37A, MLLT3, CEP43, GPR83, FAM107A, RP11-179A10.2,
CACNA1A, ATAD3C, SLITRK2, PHC3, VDAC1P8, LRRC69, TTPAL, LIPH, NOVA2, GMFB, MEMO1, NEUROD1, DNASE1, ARID3A, HNRNPA1P54, DCUN1D3, SLITRK4, RP11-229P13.2, DPP6, NIFKP4, OSBPL6, FGF8, AHDC1, PLAG1, MS4A2,
RPGRIP1, RP11-43P5.1, LRTM1, SPATA17, SENP2, NDUFS7, RPL23AP48, RGS16, RP11-24B13.2, CTD-2299E8.1, H4C15, RSKR, TRIM72, ZNF578, SCUBE1, SFI1, UBTFL9, GPALPP1, MOGAT3, AC002429.5, RP11-617J18.1, SAG, AVL9, DNAJB5P1, NEGR1,
ZNF302, CNTLN, CDKL1, KCNJ15, PIAS2, RHD, GPLD1, RNF152, ZNF26, ARHGEF26, MIX23, RP11-473P24.2, LYPD4, SRSF4, ARIH1, SLC25A45, TIMM50, MTCO1P22, RPS3AP46, MAVS, CNR2, CADM1, MIXL1, EEF1A1P15, ALG14,
USP8, RP11-484L7.1, GDPGP1, C1orf174, APOBEC3D, ZNG1C, GTF2IP13, PCNX2, RP11-154D6.2, RP3-455H14.1, USF1, HES7, WNT3, DNMT3A, RPS2P45, PDZD7, CTD-2521M24.4, ZNF347, CMB9-22P13.1, TBC1D7, VRK3, RNF122, FAM184B, FSD2, CEP41,
ING1, GJD2, SYAP1, PPARA, RAD52, NEK8, KBTBD7, SAMD12, ONECUT3, ABC7-42418200C9.1, LIN52, TUBAP2, PRRG3, RP5-928E24.4, SIX3, RRN3P3, ZBTB8A, CDIN1, ENKD1, ZC3H8, SUZ12P1, KIAA1210, PAQR7, TFAP4, STPG1,
PLPP2, MYO3B, RAD54L2, YIPF4, RP11-346I3.2, DPP9, CHST12, RP11-503N18.5, NDUFV3, APOOL, AC005752.10, PPM1N, PPIL6, ERCC4, PAQR5, AC000367.1, SLC24A2, RP5-994D16.11, RP11-10O17.1, MMACHC, RNASEH2B, COG7, TTC39C, RPLP0P2, GPATCH2,
AP1M1, ZNF66, ZNF527, FGF23, RSBN1L, ZC2HC1C, NEDD4L, NEDD9, IBA57, SCIN, ZNG1E, KB-1980E6.2, TTC7B, RPL32P3, ZNF70, LRAT, PITX1, AFMID, SCRG1, COMMD4, HEPACAM, STAG2, MYO15A, HYKK, RP11-307I14.2,
WDR74, UBTFL11, LCMT2, SRGAP1, EEF1A1P10, RP11-459A10.1, FGF18, CCNI2, BCDIN3D, RP11-15G8.1, AC091493.1, RP11-447H19.1, ZBTB20, ZNF397, AC008686.1, PARD6B, TSLIG1, ZNHIT1, IFNL3P1, MMAB, SCLY, RILPL1, SP100, POU2F3, CRB1,
RP3-499B10.3, UGT2B11, MAS1, CTD-2062F14.2, GABBR2, GCM1, NPFFR1, ZBTB8B, RP11-290O12.1, PEAK3, TCEANC2, KCNG4, ZNF99, TRIML2, ZNF284, VPS53, LYRM1, CA5A, GTF2H5, NAALADL2, LMOD3, CIBAR1P2, RP11-111M22.2, ANKS1B, CAMK2B
